PMC3766266-1476-4598-12-70-S2.xlsx-DePreter 14 Down-Gene ID
Homo sapiens, Enrichr library Rummagene signatures

Study: PMC3766266
Set type: gene sets mined from supplementary tables of open-access papers
Resource: https://rummagene.com/

Labelled down (955):
AASDHPPT, ABCF1, ABR, ABRAXAS2, ACADM, ACAT1, ACO2, ACSL1, ACTG1, ACTL6B, ACTR1A, ACTR1B, ACTR3, ACTR6, ACVR1B, ACVR2B, ACYP1, ADAM22, ADCY1, ADD2, ADGRA3, ADGRB3, ADH5, ADNP, AKAP11,
AKR1B1, AKT3, ALCAM, ALG5, AMZ2, ANGEL2, ANKRD46, ANKS1A, ANP32A, ANP32CP, ANP32E, AP1G1, AP3S1, APBA2, APEX1, API5, ARB2A, ARFGAP3, ARHGEF10L, ARHGEF18, ARL6IP1, ARL8B, ARMCX2, ARNT2, ARPC3,
ARPC5, ASAP2, ASCC3, ASF1A, ASNS, ASNSD1, ATF2, ATG12, ATIC, ATMIN, ATP5F1E, ATP5F1EP2, ATP5MC3, ATP5MJ, ATP5PB, ATP5PF, ATP6V1G1, ATP6V1G2, ATP6V1H, ATP8A1, ATXN1, ATXN10, AUH, AUTS2, AVL9,
BABAM1, BACE1, BASP1, BAZ2B, BCAS2, BCL10, BEND5, BIRC2, BLMH, BMI1, BRD7, BRD8, BRF2, BTBD1, BTBD3, BTF3, BUB3, BZW2, C1GALT1C1, C1QBP, C2CD5, CACNA2D3, CAMK2B, CAMK2G, CAMSAP2,
CAMTA1, CAND1, CAPRIN1, CAPZA1, CAPZA2, CASC3, CASD1, CBFB, CBR4, CBX1, CCDC90B, CCNB1IP1, CCNC, CCND1, CCNG1, CCNG2, CCNI, CCT2, CCT3, CCT6A, CD24, CDC23, CDC5L, CDH18, CDK14,
CDK5R1, CDKN1B, CEP170, CEP68, CERK, CERS6, CETN3, CFAP20, CFDP1, CHCHD2, CHCHD2P9, CHD9, CHGA, CHMP5, CHST10, CIAPIN1, CIRBP, CKAP2, CKS2, CLASP1, CLASP2, CLGN, CLK1, CLNS1A, CNBP,
CNIH1, CNOT2, CNOT7, CNOT8, COA3, COG4, COIL, COMMD3, COMMD3-BMI1, COMMD9, COPS2, COPS4, COPS6, COPZ1, CORO1C, COX10, COX11, COX5A, COX7A2L, CPE, CPNE3, CPSF6, CREB1, CRNKL1, CSE1L,
CSNK1E, CSTF3, CTCF, CTNNBIP1, CUEDC2, CUL3, CUL5, CXADR, CYCS, CYFIP2, CYREN, CYTH2, DAPK1, DARS1, DBH, DCK, DCLK1, DCP2, DCTN3, DCTN6, DCX, DDAH1, DDC, DDX1, DDX46,
DDX5, DEK, DENND1B, DENR, DERA, DESI2, DET1, DGUOK, DHX15, DHX40, DIABLO, DIPK1A, DLD, DLG1, DLG5, DMAC2, DMXL2, DNAJA1, DNAJB6, DNAJC9, DNMT3A, DNTTIP2, DOCK4, DPH5, DPM1,
DPYSL2, DPYSL3, DR1, DSTN, DUSP12, DUT, DYNC1I2, DYNC1LI1, DYNLT1, EAPP, ECH1, EEF1A2, EEF2, EIF1B, EIF3A, EIF3D, EIF3L, EIF3M, EIF4A2, EIF4A3, EIF4ENIF1, EIF4G2, EIPR1, ELAVL4, ELP1,
ENAH, ENOPH1, ENOX1, ENSA, EPM2AIP1, ERGIC3, ERH, ESD, ETFA, EVL, EXOSC8, FAAP100, FAM163A, FAM168B, FAM184A, FAM216A, FAM32A, FAM8A1, FANCF, FANCL, FBXL5, FBXO11, FBXO21, FBXO3, FECH,
FEM1B, FGF13, FIS1, FNBP1L, FRAT1, FRG1, FRY, FYN, G3BP1, GABARAP, GABARAPL2, GATA2, GATA3, GCH1, GDAP1L1, GDI2, GET1, GGNBP2, GINS1, GLOD4, GMNN, GNAI1, GNAI3, GNAQ, GNPAT,
GOLM1, GOLPH3, GOLPH3L, GPBP1L1, GPN3, GPR22, GRHPR, GRK3, GSPT2, GTF2A2, GTF2B, GTF2E1, GTF2H1, GTF2IRD1, GTF3A, GTF3C2, GUCY1A1, H1-10, H2AZ1, H2AZ2, HARS2, HAT1, HDAC1, HDAC2, HDDC2,
HDGFL3, HDHD5, HIC2, HIRA, HLTF, HMG20A, HMGB3, HMGN2, HMGN3, HMMR, HMOX2, HNRNPA2B1, HNRNPA3, HNRNPAB, HNRNPC, HNRNPCL1, HNRNPCL2, HNRNPCL4, HNRNPDL, HNRNPH1, HNRNPH2, HNRNPK, HNRNPM, HNRNPR, HRK,
HSBP1, HSPA13, HSPA8, HTATSF1, IARS2, IDH1, IFRD1, IFT20, IFT52, IGBP1, IGBP1C, IGSF3, ILF2, IMMT, IMPA1, INA, ING3, INSIG2, INTS11, INTS13, ISCA1, ISL1, ITGAE, ITGB3BP, JADE1,
KANSL2, KARS1, KDM1A, KDM3A, KDM5B, KHDRBS1, KIAA0930, KIF1B, KIF2A, KIF5B, KLF10, KLHDC2, KLHL23, KLHL9, KMT5B, KRCC1, KRT10, LANCL1, LAPTM4B, LARP4, LDOC1, LEPROTL1, LIN7C, LPCAT1, LRPPRC,
LRRC40, LRRC47, LRRC49, LRRTM2, LSM5, LSM7, LYRM1, LYRM4, LYSET, MAB21L1, MAD1L1, MAEA, MAGEH1, MAGI1, MAP1LC3B, MAP1LC3B2, MAP2K4, MAP4K3, MAPK6, MAPKAPK5, MARCHF5, MARCKS, MARCKSL1, MATR3, MBTPS1,
MCF2L, MCM2, MCM6, MCM7, MDH2, ME3, MEAF6, MED17, MED21, MEIS1, MEIS2, MEMO1, METAP2, METTL9, MFAP1, MFF, MICU2, MKKS, MKRN1, MKRN4P, MLH1, MMADHC, MMD, MMUT, MOAP1,
MOB4, MORF4L1, MRFAP1, MRFAP1L1, MRM2, MRPL13, MRPL15, MRPL22, MRPL3, MRPL48, MRPS17, MRPS33, MRS2, MSANTD3-TMEFF1, MSH2, MSH6, MSRB2, MTHFD2, MTMR6, MTREX, MTSS1, MTX2, MXI1, MYCN, MYH10,
MYL6B, MYT1, MZT2A, MZT2B, N4BP2L1, NAA50, NAP1L1, NAP1L3, NARS1, NARS2, NASP, NBEA, NCAM1, NCK1, NCK2, NCKAP1, NCOA6, NCOR1, NDN, NDUFA5, NDUFA6, NDUFC2, NDUFC2-KCTD14, NDUFS4, NECAP1,
NELFCD, NELL2, NFU1, NFYB, NFYC, NGDN, NGRN, NIF3L1, NIPSNAP2, NLRP1, NLRP3, NNAT, NOL11, NOL4, NOL9, NOSIP, NPTN, NR2F6, NRCAM, NREP, NSA2, NSG2, NT5DC2, NTRK1, NUDCD3,
NUDT10, NUDT11, NUP153, NUP50, NUP54, NUSAP1, OAT, OBI1, OLA1, OPHN1, ORC3, ORC4, OSBPL9, OXSR1, PABPC4, PAFAH1B3, PAIP1, PAK2, PAPSS1, PARP2, PARP6, PAXIP1, PBX1, PBX3, PCBP1,
PCLAF, PCMTD2, PCNA, PCNP, PDCD10, PDIA6, PDS5B, PEF1, PELI1, PFKM, PFN2, PGD, PGLS, PHC2, PHIP, PHOX2A, PHOX2B, PHTF2, PI4KA, PINK1, PKIA, PKIG, PLXNC1, PMS1, PNMA1,
POLR1D, POLR2B, POP4, POP5, POT1, PPIP5K2, PPM1B, PPM1D, PPP1CB, PPP1CC, PPP1R2, PPP1R2B, PPP1R2P1, PPP2CA, PPP2R3C, PPP3CB, PRC1, PRDX3, PRIM1, PRKACB, PRKAR2B, PRKCZ, PRKRA, PRPF31, PRPF4,
PRPF6, PRPF8, PRPSAP2, PRUNE1, PSIP1, PSMA2, PSMA4, PSMB2, PSMB3, PSMB7, PSMC6, PSMD10, PSMD11, PSMD3, PSME3IP1, PSMG2, PTBP2, PTGES3, PTMA, PTP4A2, PTPRD, PTS, PUDP, PUM2, RAB11A,
RAB33A, RAB4A, RABGAP1L, RAD23B, RAE1, RALA, RALGDS, RAMP3, RAN, RANBP6, RAPGEF6, RASA1, RBFOX1, RBFOX2, RBM39, RBM7, RBMX, RBP1, RBX1, RCBTB2, RCHY1, RCN2, REEP1, REXO4, RFC3,
RFC4, RFTN1, RGS17, RGS4, RGS5, RGS7, RHOT1, RIMBP2, RIMS3, RMI1, RNF10, RNF11, RNF111, RNF139, RNF38, RNF5, RNFT2, RPA1, RPF1, RPIA, RPL11, RPL22, RPL23, RPL24, RPL28,
RPL36A, RPL5, RPL6, RPL8, RPP30, RPS13, RPS15A, RPS24, RPS25, RPS27, RPS28, RPS5, RPS6, RSBN1, RSL24D1, RTCB, RTN1, RTRAF, RUFY3, RUNDC3B, RUNX1T1, S100PBP, SACM1L, SACS, SAE1,
SARAF, SCAF8, SCAND1, SCG2, SCG3, SCG5, SCHIP1, SCN3A, SCN3B, SDF4, SEC11A, SEC61G, SEH1L, SEPHS1, SERINC1, SESN1, SET, SETSIP, SF3B5, SGPL1, SHLD2, SHTN1, SIAH1, SINHCAF, SKP1,
SLBP, SLC18A2, SLC25A11, SLC25A36, SLC25A4, SLC25A46, SLC25A5, SLC30A9, SLC35A5, SLC38A1, SLC38A2, SLC39A6, SLC4A1AP, SLCO3A1, SMAD2, SMARCE1, SMC3, SMNDC1, SMS, SMYD2, SNAP25, SNN, SNRK, SNRNP200, SNRPB2,
SNRPD1, SNRPE, SNRPG, SNRPGP15, SOBP, SORBS2, SOX11, SOX4, SP3, SPAST, SPTLC1, SRD5A1, SRP14, SRPK1, SRR, SRSF1, SRSF3, SRSF6, SRSF9, SS18L1, SSBP1, SSBP2, ST13, ST13P4, ST13P5,
STAC, STAG1, STK25, STMN4, STRAP, STX12, STX6, SUB1, SUCLA2, SUMO1, SUMO2, SUN1, SUZ12, SV2C, SYNCRIP, TAF11, TAF5, TAF7, TAF9, TBC1D9, TBCA, TBCB, TBCC, TBPL1, TCEA1,
TCF12, TDG, TERF2IP, TFAP2B, TFDP1, TFDP3, TH, THAP12, THOC7, THYN1, TIA1, TIAM1, TIPRL, TLE4, TM2D3, TM9SF2, TMA7, TMA7B, TMED2, TMEFF1, TMEM14A, TMEM14B, TMEM14C, TMEM14DP, TMEM14EP,
TMEM151B, TMEM208, TMEM255A, TMEM45A, TMF1, TMOD1, TMX4, TNFAIP1, TNPO1, TOMM20, TOP2B, TOPBP1, TOX3, TPRKB, TPTEP2-CSNK1E, TRA2B, TRAPPC2L, TRIM2, TRIM24, TRIM33, TRIP4, TRIT1, TRMT11, TRMT1L, TRMT5,
TSC22D1, TSEN34, TSN, TSPAN13, TSPAN3, TSPYL1, TSPYL4, TSPYL5, TSPYL6, TTC19, TTI1, TUBB, TUBB2A, TUBB2B, TUBB3, TUBGCP2, TUBGCP3, TUFT1, TUG1, TUSC3, TXNDC15, TXNDC9, TXNL1, TXNRD1, TYMS,
TYW1, TYW1B, UAP1, UBA2, UBA3, UBE2B, UBE2D2, UBE2E1, UBE2E3, UBE2G1, UBE2L3, UBE2L5, UBE2N, UBE2NL, UBE3A, UBQLN2, UBR5, UFC1, UFD1, UFM1, ULK2, UNC119B, UPF3B, UQCR10, UQCRC2,
UQCRFS1, UQCRFS1P1, USP1, USP22, VBP1, VDAC1, VDAC2, VDAC3, VEZF1, VPS26A, VPS28, VPS45, VPS4B, WASF1, WASHC3, WDR47, WDR82, WSB2, WTAP, XPO1, XPO7, XRCC5, YBX1, YIPF1, YME1L1,
YPEL5, YTHDC1, YTHDF2, YWHAQ, YWHAZ, ZBTB18, ZC3H11A, ZC3H11B, ZC3H4, ZCCHC10, ZCCHC14, ZCCHC8, ZDHHC17, ZFAND6, ZFP64, ZFPM2, ZFR, ZMYM4, ZNF146, ZNF207, ZNF248, ZNF292, ZNF423, ZNF45, ZNF532,
ZNF629, ZNF804A, ZNHIT3, ZSCAN26, ZWINT
